Organism: Homo sapiens
Source: Harmonizome dataset DISEASES Text-mining Gene-Disease Association Evidence Scores
Set type: disease
Association: gene-disease associations from automated text-mining of biomedical literature
Measurement: association by text-mining

Genes (12):
- SENP6 (SUMO specific peptidase 6)
- PIGY (phosphatidylinositol glycan anchor biosynthesis class Y)
- RBFOX1 (RNA binding fox-1 homolog 1)
- LCK (LCK proto-oncogene, Src family tyrosine kinase)
- F9 (coagulation factor IX)
- IGF1 (insulin like growth factor 1)
- PIK3C2A (phosphatidylinositol-4-phosphate 3-kinase catalytic subunit type 2 alpha)
- GOT1 (glutamic-oxaloacetic transaminase 1)
- ANO1 (anoctamin 1)
- GOT2 (glutamic-oxaloacetic transaminase 2)
- F3 (coagulation factor III, tissue factor)
- F2 (coagulation factor II, thrombin)

Gene set: sarcocystosis
A coccidiosis that involves infection of the intestine and muscles of humans and animals caused by an intracellular protozoan parasite of genus Sarcocystis. The symptoms include mild fever, diarrhea, chills, vomiting, muscle swelling, erythema, muscle tenderness,cough, arthralgia, transient pruritic rashes, headache, malaise and lymphadenopathy. (Human Disease Ontology, DOID_9640)
